# maxilla primordium

Organism: Mus musculus
Source: Alliance of Genome Resources curated wild-type expression
Aspect: anatomical structure

Genes expressed here (36):
- Zeb1 (zinc finger E-box binding homeobox 1): (TS19, knock-in reporter) PMID:16598713
- Wnt9a (WNT family member 9A): (TS19, RNA in situ) PMID:35831952
- Wnt7a (WNT family member 7A): (TS19, RNA in situ) PMID:35831952
- Fzd6 (frizzled class receptor 6): (TS19, RNA in situ) PMID:35831952
- Wnt5a (WNT family member 5A): (TS19, RNA in situ) PMID:35831952
- Wnt7b (WNT family member 7B): (TS19, RNA in situ) PMID:35831952
- Fzd7 (frizzled class receptor 7): (TS19, RNA in situ) PMID:35831952
- Fzd10 (frizzled class receptor 10): (TS19, RNA in situ) PMID:35831952
- Msx2 (msh homeobox 2): (TS19, RNA in situ) PMID:8861098
- Wnt16 (WNT family member 16): (TS19, RNA in situ) PMID:35831952
- Wnt3 (WNT family member 3): (TS19, RNA in situ) PMID:35831952
- Wnt2 (WNT family member 2): (TS19, RNA in situ) PMID:35831952
- Shh (sonic hedgehog signaling molecule): (TS19, RNA in situ) PMID:10704389
- Frzb (frizzled-related protein): (TS19, RNA in situ) PMID:10415363
- Msx1 (msh homeobox 1): (TS19, RNA in situ) PMID:8861098
- Irf6 (interferon regulatory factor 6): (TS19, RNA in situ) PMID:16245336
- Shox2 (SHOX homeobox 2): (TS19, RNA in situ) PMID:18514492
- Fzd9 (frizzled class receptor 9): (TS19, RNA in situ) PMID:35831952
- Fzd4 (frizzled class receptor 4): (TS19, RNA in situ) PMID:35831952
- Wnt10b (WNT family member 10B): (TS19, RNA in situ) PMID:35831952
- Wnt5b (WNT family member 5B): (TS19, RNA in situ) PMID:35831952
- Wnt11 (WNT family member 11): (TS19, RNA in situ) PMID:35831952
- Runx2 (runt related transcription factor 2): (TS19, RNA in situ) PMID:19414008; (TS19, RNA in situ) PMID:9636074
- Fzd8 (frizzled class receptor 8): (TS19, RNA in situ) PMID:35831952
- Wnt6 (WNT family member 6): (TS19, RNA in situ) PMID:35831952
- Bmp2 (bone morphogenetic protein 2): (TS19, RNA in situ) PMID:10704389
- Fzd1 (frizzled class receptor 1): (TS19, RNA in situ) PMID:35831952
- Wnt8a (WNT family member 8A): (TS19, RNA in situ) PMID:35831952
- Fzd3 (frizzled class receptor 3): (TS19, RNA in situ) PMID:35831952
- Zfp503 (zinc finger protein 503): (TS19, RNA in situ) PMID:18351672
- Scube3 (signal peptide, CUB domain, EGF-like 3): (TS19, RNA in situ) PMID:17258941
- Eda (ectodysplasin-A): (TS19, RNA in situ) PMID:11203701
- Wnt9b (WNT family member 9B): (TS19, RNA in situ) PMID:35831952
- Wnt3a (WNT family member 3A): (TS19, RNA in situ) PMID:35831952
- Wnt2b (wingless-type MMTV integration siteWNT): (TS19, RNA in situ) PMID:35831952
- Wnt4 (WNT family member 4): (TS19, RNA in situ) PMID:35831952

Identifier: EMAPA:17360
Parent terms: part of maxillary process
